PRMT1
Homo sapiens, miEAA, miRTarBase mature

microRNAs (6):
- hsa-miR-30a-5p
- hsa-miR-3135a
- hsa-miR-378a-5p
- hsa-miR-3914
- hsa-miR-574-3p
- hsa-miR-877-3p
